PTK6 (protein tyrosine kinase 6)
Homo sapiens, KEA3, BioGRID 2021 library

Content: binding partners from BioGRID

Interacting proteins (91):
- HNRNPC (heterogeneous nuclear ribonucleoprotein C)
- HSPA1A (heat shock protein family A (Hsp70) member 1A)
- CHD1 (chromodomain helicase DNA binding protein 1)
- MYOZ3 (myozenin 3)
- UQCRQ (ubiquinol-cytochrome c reductase complex III subunit VII)
- SLA (Src like adaptor)
- HSPA8 (heat shock protein family A (Hsp70) member 8)
- SLC25A1 (solute carrier family 25 member 1)
- CDC37 (cell division cycle 37, HSP90 cochaperone)
- KIAA1217 (KIAA1217)
- AR (androgen receptor)
- KIT (KIT proto-oncogene, receptor tyrosine kinase)
- MEIS2 (Meis homeobox 2)
- CCT3 (chaperonin containing TCP1 subunit 3)
- HSPB1 (heat shock protein family B (small) member 1)
- PRKAR1A (protein kinase cAMP-dependent type I regulatory subunit alpha)
- KHDRBS1 (KH RNA binding domain containing, signal transduction associated 1)
- CCT2 (chaperonin containing TCP1 subunit 2)
- REL (REL proto-oncogene, NF-kB subunit)
- TUBA1B (tubulin alpha 1b)
- POLR2A (RNA polymerase II subunit A)
- CCT8 (chaperonin containing TCP1 subunit 8)
- YTHDF3 (YTH N6-methyladenosine RNA binding protein F3)
- HSP90AB1 (heat shock protein 90 alpha family class B member 1)
- ADAM15 (ADAM metallopeptidase domain 15)
- EEF1B2 (eukaryotic translation elongation factor 1 beta 2)
- DTX3 (deltex E3 ubiquitin ligase 3)
- MAT2A (methionine adenosyltransferase 2A)
- APP (amyloid beta precursor protein)
- TECR (trans-2,3-enoyl-CoA reductase)
- EPAS1 (endothelial PAS domain protein 1)
- ACTN3 (actinin alpha 3)
- MET (MET proto-oncogene, receptor tyrosine kinase)
- EGFR (epidermal growth factor receptor)
- HNRNPCL1 (heterogeneous nuclear ribonucleoprotein C like 1)
- HNRNPL (heterogeneous nuclear ribonucleoprotein L)
- LCK (LCK proto-oncogene, Src family tyrosine kinase)
- DNAJA2 (DnaJ heat shock protein family (Hsp40) member A2)
- CYP4F12 (cytochrome P450 family 4 subfamily F member 12)
- ZNF341 (zinc finger protein 341)
- STAP2 (signal transducing adaptor family member 2)
- DMPK (DM1 protein kinase)
- HSPA9 (heat shock protein family A (Hsp70) member 9)
- ERBB2 (erb-b2 receptor tyrosine kinase 2)
- GPI (glucose-6-phosphate isomerase)
- BCAT2 (branched chain amino acid transaminase 2)
- HNRNPM (heterogeneous nuclear ribonucleoprotein M)
- TRIM25 (tripartite motif containing 25)
- HSPD1 (heat shock protein family D (Hsp60) member 1)
- CCT7 (chaperonin containing TCP1 subunit 7)
- CCT5 (chaperonin containing TCP1 subunit 5)
- WASL (WASP like actin nucleation promoting factor)
- ANKRD55 (ankyrin repeat domain 55)
- EFHC2 (EF-hand domain containing 2)
- HSPA5 (heat shock protein family A (Hsp70) member 5)
- PRDM6 (PR/SET domain 6)
- FCHO1 (FCH and mu domain containing endocytic adaptor 1)
- RET (ret proto-oncogene)
- HNRNPR (heterogeneous nuclear ribonucleoprotein R)
- TCP1 (t-complex 1)
- YTHDF2 (YTH N6-methyladenosine RNA binding protein F2)
- CCDC33 (coiled-coil domain containing 33)
- CRYBB1 (crystallin beta B1)
- EXOC5 (exocyst complex component 5)
- SGPL1 (sphingosine-1-phosphate lyase 1)
- ERBB4 (erb-b2 receptor tyrosine kinase 4)
- ERBB3 (erb-b2 receptor tyrosine kinase 3)
- DNAJA1 (DnaJ heat shock protein family (Hsp40) member A1)
- HSP90AB3P (heat shock protein 90 alpha family class B member 3, pseudogene)
- KHDRBS2 (KH RNA binding domain containing, signal transduction associated 2)
- CBLB (Cbl proto-oncogene B)
- DDX5 (DEAD-box helicase 5)
- PITX1 (paired like homeodomain 1)
- FGFR1 (fibroblast growth factor receptor 1)
- HIF1A (hypoxia inducible factor 1 subunit alpha)
- SOCS3 (suppressor of cytokine signaling 3)
- TUBB (tubulin beta class I)
- PTK6 (protein tyrosine kinase 6)
- CCT6A (chaperonin containing TCP1 subunit 6A)
- DDX17 (DEAD-box helicase 17)
- TUBA4A (tubulin alpha 4a)
- TUBB4B (tubulin beta 4B class IVb)
- MKRN3 (makorin ring finger protein 3)
- ATAD3A (ATPase family AAA domain containing 3A)
- GAB1 (GRB2 associated binding protein 1)
- DOK1 (docking protein 1)
- LINC01139 (long independently transcribed non-coding RNA 1139)
- HSPA6 (heat shock protein family A (Hsp70) member 6)
- CCT4 (chaperonin containing TCP1 subunit 4)
- SNRNP200 (small nuclear ribonucleoprotein U5 subunit 200)
- HSP90AA1 (heat shock protein 90 alpha family class A member 1)
